Camurati-Engelmann disease 2
Xenopus laevis, Alliance of Genome Resources disease annotations

An osteosclerosis characterized by progressive diaphyseal dysplasia, associated with a waddling gait, muscle weakness, and severe leg pain that has material basis in heterozygous mutation in the TGFB2 gene on chromosome 1q41.

Identifier: DOID:0061230
Synonyms: CAEND2; Camurati-Engelmann disease, type 2; Camurati-Engelmann disease, type II; progressive diaphyseal dysplasia with striations of the bones
Parent terms: is a autosomal dominant disease; is a Camurati-Engelmann disease
Evidence codes: IEA electronic annotation

Associated genes (2):
- tgfb2.L (transforming growth factor beta 2 L homeolog): implicated via orthology, IEA based on TGFB2 (Hsa)
- tgfb2.S (transforming growth factor beta 2 S homeolog): implicated via orthology, IEA based on TGFB2 (Hsa)
